fructose 1,6-bisphosphate 1-phosphatase activity
Aspergillus nidulans FGSC A4, Gene Ontology annotations

Catalysis of the reaction: D-fructose 1,6-bisphosphate + H2O = D-fructose 6-phosphate + phosphate.

Identifier: GO:0042132
Parent terms: is a sugar-phosphatase activity
Aspect: molecular function
Evidence codes: IBA biological aspect of ancestor; IEA electronic annotation

Genes annotated directly (1):
- fbp1 (fructose 1,6-bisphosphate 1-phosphatase): enables, IBA; IEA
